Heart Neoplasm
Homo sapiens, DisGeNET, all sources

UMLS: C0018809
Class: Neoplastic Process

Score 0.1 to 0.3 (4):
ACTG2, MYH11, MYLK, LMOD1

Score below 0.1, mostly text-mined (13):
ATP7B, CCND1, CD34, GH1, IL6, PRKAR1A, SDHB, TSC1, TSC2, RIPK3, MPRIP, SMUG1, MIR217
